Juvenile arthritis
Homo sapiens, DisGeNET, curated associations

UMLS: C3495559
Class: Disease or Syndrome

Associated genes (131):
- ADCY7 (adenylate cyclase 7): score 0.40; CTD; 1 papers
- SMAD3 (SMAD family member 3): score 0.40; CTD; 1 papers
- JMJD1C (jumonji domain containing 1C): score 0.40; CTD; 1 papers
- IL1RN (interleukin 1 receptor antagonist): score 0.34; CTD; 1 papers
- CTLA4 (cytotoxic T-lymphocyte associated protein 4): score 0.33; CTD; 1 papers
- SLC11A1 (solute carrier family 11 member 1): score 0.33; CTD; 1 papers
- LPP (LIM domain containing preferred translocation partner in lipoma): score 0.32; CTD; 1 papers
- BTG3 (BTG anti-proliferation factor 3): score 0.32; CTD; 1 papers
- NDEL1 (nudE neurodevelopment protein 1 like 1): score 0.32; CTD; 1 papers
- CD14 (CD14 molecule): score 0.31; CTD; 1 papers
- CXCL1 (C-X-C motif chemokine ligand 1): score 0.31; CTD; 1 papers
- OSM (oncostatin M): score 0.31; CTD; 1 papers
- CXCR4 (C-X-C motif chemokine receptor 4): score 0.31; CTD; 2 papers
- ACP3 (acid phosphatase 3): score 0.30; CTD; 1 papers
- ALOX12 (arachidonate 12-lipoxygenase, 12S type): score 0.30; CTD; 1 papers
- AQP9 (aquaporin 9): score 0.30; CTD; 1 papers
- AREG (amphiregulin): score 0.30; CTD; 1 papers
- RERE (arginine-glutamic acid dipeptide repeats): score 0.30; CTD; 1 papers
- BTG1 (BTG anti-proliferation factor 1): score 0.30; CTD; 1 papers
- C8B (complement C8 beta chain): score 0.30; CTD; 1 papers
- CALD1 (caldesmon 1): score 0.30; CTD; 1 papers
- CD8B (CD8 subunit beta): score 0.30; CTD; 1 papers
- CLU (clusterin): score 0.30; CTD; 1 papers
- CREM (cAMP responsive element modulator): score 0.30; CTD; 1 papers
- DAPK1 (death associated protein kinase 1): score 0.30; CTD; 1 papers
- GADD45A (growth arrest and DNA damage inducible alpha): score 0.30; CTD; 1 papers
- DDIT3 (DNA damage inducible transcript 3): score 0.30; CTD; 1 papers
- HBEGF (heparin binding EGF like growth factor): score 0.30; CTD; 1 papers
- DUSP1 (dual specificity phosphatase 1): score 0.30; CTD; 1 papers
- DUSP2 (dual specificity phosphatase 2): score 0.30; CTD; 1 papers
- DUSP4 (dual specificity phosphatase 4): score 0.30; CTD; 1 papers
- EGF (epidermal growth factor): score 0.30; CTD; 1 papers
- EGR1 (early growth response 1): score 0.30; CTD; 1 papers
- ELF2 (E74 like ETS transcription factor 2): score 0.30; CTD; 1 papers
- CTTN (cortactin): score 0.30; CTD; 1 papers
- ETV6 (ETS variant transcription factor 6): score 0.30; CTD; 1 papers
- FCGR1A (Fc gamma receptor Ia): score 0.30; CTD; 1 papers
- FOS (Fos proto-oncogene, AP-1 transcription factor subunit): score 0.30; CTD; 1 papers
- FOSB (FosB proto-oncogene, AP-1 transcription factor subunit): score 0.30; CTD; 1 papers
- FOSL2 (FOS like 2, AP-1 transcription factor subunit): score 0.30; CTD; 1 papers
- GMPR (guanosine monophosphate reductase): score 0.30; CTD; 1 papers
- GNG11 (G protein subunit gamma 11): score 0.30; CTD; 1 papers
- GP1BB (glycoprotein Ib platelet subunit beta): score 0.30; CTD; 1 papers
- H2AC8 (H2A clustered histone 8): score 0.30; CTD; 1 papers
- NRG1 (neuregulin 1): score 0.30; CTD; 1 papers
- HSPA6 (heat shock protein family A (Hsp70) member 6): score 0.30; CTD; 1 papers
- IGF1R (insulin like growth factor 1 receptor): score 0.30; CTD; 1 papers
- CXCR2 (C-X-C motif chemokine receptor 2): score 0.30; CTD; 1 papers
- ITGA2B (integrin subunit alpha 2b): score 0.30; CTD; 1 papers
- ITGB5 (integrin subunit beta 5): score 0.30; CTD; 1 papers
- JUN (Jun proto-oncogene, AP-1 transcription factor subunit): score 0.30; CTD; 1 papers
- KCNJ15 (potassium inwardly rectifying channel subfamily J member 15): score 0.30; CTD; 1 papers
- KRAS (KRas proto-oncogene, GTPase): score 0.30; CTD; 1 papers
- MAP2 (microtubule associated protein 2): score 0.30; CTD; 1 papers
- MSN (moesin): score 0.30; CTD; 1 papers
- NR4A2 (nuclear receptor subfamily 4 group A member 2): score 0.30; CTD; 1 papers
- OLR1 (oxidized low density lipoprotein receptor 1): score 0.30; CTD; 1 papers
- PER1 (period circadian regulator 1): score 0.30; CTD; 1 papers
- PGM5 (phosphoglucomutase 5): score 0.30; CTD; 1 papers
- PLAUR (plasminogen activator, urokinase receptor): score 0.30; CTD; 1 papers
- PLOD2 (procollagen-lysine,2-oxoglutarate 5-dioxygenase 2): score 0.30; CTD; 1 papers
- MAPK1 (mitogen-activated protein kinase 1): score 0.30; CTD; 1 papers
- PROS1 (protein S): score 0.30; CTD; 1 papers
- SLC2A3 (solute carrier family 2 member 3): score 0.30; CTD; 1 papers
- STAT3 (signal transducer and activator of transcription 3): score 0.30; CTD; 1 papers
- STIM1 (stromal interaction molecule 1): score 0.30; CTD; 1 papers
- TCF7L2 (transcription factor 7 like 2): score 0.30; CTD; 1 papers
- TFDP1 (transcription factor Dp-1): score 0.30; CTD; 1 papers
- TFPI (tissue factor pathway inhibitor): score 0.30; CTD; 1 papers
- THBS1 (thrombospondin 1): score 0.30; CTD; 1 papers
- TNFAIP6 (TNF alpha induced protein 6): score 0.30; CTD; 1 papers
- TUBB2A (tubulin beta 2A class IIa): score 0.30; CTD; 1 papers
- UBE2E1 (ubiquitin conjugating enzyme E2 E1): score 0.30; CTD; 1 papers
- RNF103 (ring finger protein 103): score 0.30; CTD; 1 papers
- NR4A3 (nuclear receptor subfamily 4 group A member 3): score 0.30; CTD; 1 papers
- DYSF (dysferlin): score 0.30; CTD; 1 papers
- H2BC8 (H2B clustered histone 8): score 0.30; CTD; 1 papers
- MAD1L1 (mitotic arrest deficient 1 like 1): score 0.30; CTD; 1 papers
- TNFRSF10C (TNF receptor superfamily member 10c): score 0.30; CTD; 1 papers
- CD83 (CD83 molecule): score 0.30; CTD; 1 papers
- KLF4 (KLF transcription factor 4): score 0.30; CTD; 1 papers
- B4GALT5 (beta-1,4-galactosyltransferase 5): score 0.30; CTD; 1 papers
- PCYT1B (phosphate cytidylyltransferase 1B, choline): score 0.30; CTD; 1 papers
- UBE3C (ubiquitin protein ligase E3C): score 0.30; CTD; 1 papers
- MTSS1 (MTSS I-BAR domain containing 1): score 0.30; CTD; 1 papers
- FCHSD2 (FCH and double SH3 domains 2): score 0.30; CTD; 1 papers
- RHOBTB1 (Rho related BTB domain containing 1): score 0.30; CTD; 1 papers
- PLK2 (polo like kinase 2): score 0.30; CTD; 1 papers
- WASF3 (WASP family member 3): score 0.30; CTD; 1 papers
- FAXDC2 (fatty acid hydroxylase domain containing 2): score 0.30; CTD; 1 papers
- PACSIN2 (protein kinase C and casein kinase substrate in neurons 2): score 0.30; CTD; 1 papers
- R3HDM2 (R3H domain containing 2): score 0.30; CTD; 1 papers
- TNIK (TRAF2 and NCK interacting kinase): score 0.30; CTD; 1 papers
- BLTP3B (bridge-like lipid transfer protein family member 3B): score 0.30; CTD; 1 papers
- AVL9 (AVL9 cell migration associated): score 0.30; CTD; 1 papers
- TTLL5 (tubulin tyrosine ligase like 5): score 0.30; CTD; 1 papers
- STAB1 (stabilin 1): score 0.30; CTD; 1 papers
- KAT6B (lysine acetyltransferase 6B): score 0.30; CTD; 1 papers
- MAFF (MAF bZIP transcription factor F): score 0.30; CTD; 1 papers
- TNFAIP8 (TNF alpha induced protein 8): score 0.30; CTD; 1 papers
- SIPA1L1 (signal induced proliferation associated 1 like 1): score 0.30; CTD; 1 papers
- FOXP1 (forkhead box P1): score 0.30; CTD; 1 papers
- ASAP1 (ArfGAP with SH3 domain, ankyrin repeat and PH domain 1): score 0.30; CTD; 1 papers
- MEX3C (mex-3 RNA binding family member C): score 0.30; CTD; 1 papers
- MS4A4A (membrane spanning 4-domains A4A): score 0.30; CTD; 1 papers
- WWOX (WW domain containing oxidoreductase): score 0.30; CTD; 1 papers
- RBM47 (RNA binding motif protein 47): score 0.30; CTD; 1 papers
- FAM20A (FAM20A golgi associated secretory pathway pseudokinase): score 0.30; CTD; 1 papers
- ETNK1 (ethanolamine kinase 1): score 0.30; CTD; 1 papers
- ZFAND3 (zinc finger AN1-type containing 3): score 0.30; CTD; 1 papers
- HERPUD2 (HERPUD family member 2): score 0.30; CTD; 1 papers
- SH3BGRL2 (SH3 domain binding glutamate rich protein like 2): score 0.30; CTD; 1 papers
- AKAP19 (A-kinase anchoring protein 19): score 0.30; CTD; 1 papers
- MAML2 (mastermind like transcriptional coactivator 2): score 0.30; CTD; 1 papers
- ACRBP (acrosin binding protein): score 0.30; CTD; 1 papers
- AOPEP (aminopeptidase O (putative)): score 0.30; CTD; 1 papers
- MIR22HG (MIR22 host gene): score 0.30; CTD; 1 papers
- SLC22A16 (solute carrier family 22 member 16): score 0.30; CTD; 1 papers
- ANKRD9 (ankyrin repeat domain 9): score 0.30; CTD; 1 papers
- BEND2 (BEN domain containing 2): score 0.30; CTD; 1 papers
- CMTM2 (CKLF like MARVEL transmembrane domain containing 2): score 0.30; CTD; 1 papers
- SIK1 (salt inducible kinase 1): score 0.30; CTD; 1 papers
- RASGEF1B (RasGEF domain family member 1B): score 0.30; CTD; 1 papers
- CAMSAP1 (calmodulin regulated spectrin associated protein 1): score 0.30; CTD; 1 papers
- ZFC3H1 (zinc finger C3H1-type containing): score 0.30; CTD; 1 papers
- APOBEC3A (apolipoprotein B mRNA editing enzyme catalytic subunit 3A): score 0.30; CTD; 1 papers
- C9orf72 (C9orf72-SMCR8 complex subunit): score 0.30; CTD; 1 papers
- NEAT1 (nuclear paraspeckle assembly transcript 1): score 0.30; CTD; 1 papers
- TREML1 (triggering receptor expressed on myeloid cells like 1): score 0.30; CTD; 1 papers
- LILRA5 (leukocyte immunoglobulin like receptor A5): score 0.30; CTD; 1 papers
- MYZAP (myocardial zonula adherens protein): score 0.30; CTD; 1 papers
